Organism: Homo sapiens
Source: Rat Genome Database disease ontology annotations
Evidence codes: IAGP association of genotype and phenotype

Genes annotated directly (1):
- HLA-DQB1 (major histocompatibility complex, class II, DQ beta 1): susceptibility, IAGP PMID:15257408

Disease: common wart
A viral infectious disease that results in infection located in skin, has material basis in human papillomavirus (types 2 and 4). This infection is characterized by a raised wart with roughened surface, most common on hands, but can grow anywhere on the body.
Identifier: DOID:11165
Parent terms: is a Human papillomavirus infectious disease
